# 3',5'-cyclic-AMP phosphodiesterase activity

Organism: Gallus gallus
Source: Gene Ontology annotations
Aspect: molecular function
Evidence codes: IBA biological aspect of ancestor; IEA electronic annotation

Catalysis of the reaction: 3',5'-cyclic AMP + H2O = AMP + H+.

Genes annotated directly (9):
- A0A8V0ZHM1: enables, IEA
- PDE10A (phosphodiesterase 10A): enables, IBA
- PDE1A (phosphodiesterase 1A): enables, IEA
- PDE1B (phosphodiesterase 1B): enables, IEA
- PDE3A (phosphodiesterase 3A): enables, IBA; IEA
- PDE3B (phosphodiesterase 3B): enables, IBA; IEA
- PDE6C (phosphodiesterase 6C): enables, IBA
- PDE8A (phosphodiesterase 8A): enables, IBA; IEA
- PDE9A (phosphodiesterase 9A): enables, IBA

Genes annotated directly: enables, IEA; IBA (7):
- PDE11A (phosphodiesterase 11A)
- PDE4B (phosphodiesterase 4B)
- PDE4C (phosphodiesterase 4C)
- PDE4D (phosphodiesterase 4D)
- PDE7A (phosphodiesterase 7A)
- PDE7B (phosphodiesterase 7B)
- PDE8B (phosphodiesterase 8B)

Identifier: GO:0004115
Synonyms: 3',5' cAMP-specific phosphodiesterase activity; 3',5'-cAMP-specific phosphodiesterase activity; 3',5'-cyclic-AMP-specific phosphodiesterase activity; adenosine 3',5'-cyclophosphate-specific phosphodiesterase activity; cAMP-specific phosphodiesterase activity; cyclic AMP-specific phosphodiesterase activity
Parent terms: is a 3',5'-cyclic-nucleotide phosphodiesterase activity
Child terms with annotated genes: calmodulin-activated dual specificity 3',5'-cyclic-GMP, 3',5'-cyclic-AMP phosphodiesterase activity (3)
